OR2H1 (Homo sapiens): relations recorded in curated interaction databases

OR2H1 interacts with TINF2 (IntAct/BioGRID) [PMID 21044950].